Organism: Xenopus laevis
Source: Alliance of Genome Resources disease annotations
Evidence codes: IEA electronic annotation

Associated genes (4):
- gucy2d.L (guanylate cyclase 2D, membrane (retina-specific) L homeolog): implicated via orthology, IEA based on GUCY2D (Hsa)
- gucy2d.S (guanylate cyclase 2D, membrane (retina-specific) S homeolog): implicated via orthology, IEA based on GUCY2D (Hsa)
- prph2.L (peripherin 2 (retinal degeneration, slow) L homeolog): implicated via orthology, IEA based on PRPH2 (Hsa)
- prph2.S (peripherin 2 (retinal degeneration, slow) S homeolog): implicated via orthology, IEA based on PRPH2 (Hsa)

Disease: choroidal sclerosis
Identifier: DOID:980
Synonyms: CACD; CACD1; central areolar choroidal dystrophy; central areolar choroidal dystrophy 1; central areolar choroidal sclerosis; choroidal degenerations
Parent terms: is a choroid disease; is a eye degenerative disease
